Organism: Mus musculus
Source: Enrichr library MGI Mammalian Phenotype Level 4 2024
Set type: genes associated with a phenotype
Resource: http://www.informatics.jax.org/

Genes (13):
Ada B4galt1 Cdo1 Cela1 Cldn18 Lpo Ltbp4 Pikfyve Ptpn6 Rarb Stk40 Tfap2b Wfdc2

Gene set: Abnormal Pulmonary Alveolar System Morphology MP:0010899
